# hsa-miR-581

Organism: Homo sapiens
Source: Harmonizome dataset TargetScan Predicted Conserved microRNA Targets
Set type: microRNA
Association: target gene-microRNA associations predicted using conserved miRNA seed sequences
Measurement: association by computational motif search

microRNA 581. microRNAs (miRNAs) are short (20-24 nt) non-coding RNAs that are involved in post-transcriptional regulation of gene expression in multicellular organisms by affecting both the stability and translation of mRNAs. miRNAs are transcribed by RNA polymerase II as part of capped and polyadenylated primary transcripts (pri-miRNAs) that can be either protein-coding or non-coding. The primary transcript is cleaved by the Drosha ribonuclease III enzyme to produce an approximately 70-nt stem-loop precursor miRNA (pre-miRNA), which is further cleaved by the cytoplasmic Dicer ribonuclease to generate the mature miRNA and antisense miRNA star (miRNA*) products. The mature miRNA is incorporated into a RNA-induced silencing complex (RISC), which recognizes target mRNAs through imperfect base pairing with the miRNA and most commonly results in translational inhibition or destabilization of the target mRNA. The RefSeq represents the predicted microRNA stem-loop. [provided by RefSeq, Sep 2009] (NCBI Entrez Gene Database, 693166)

Genes (142):
- SMAD7 (SMAD family member 7)
- AGFG1 (ArfGAP with FG repeats 1)
- OVGP1 (oviductal glycoprotein 1)
- DMRT3 (doublesex and mab-3 related transcription factor 3)
- GFPT1 (glutamine--fructose-6-phosphate transaminase 1)
- LPP (LIM domain containing preferred translocation partner in lipoma)
- UBP1 (upstream binding protein 1)
- RBM15 (RNA binding motif protein 15)
- TMEM154 (transmembrane protein 154)
- KCNJ8 (potassium inwardly rectifying channel subfamily J member 8)
- DNAJC13 (DnaJ heat shock protein family (Hsp40) member C13)
- NR2C1 (nuclear receptor subfamily 2 group C member 1)
- SON (SON DNA and RNA binding protein)
- FOXO1 (forkhead box O1)
- PER2 (period circadian regulator 2)
- SPAST (spastin)
- DSCAM (DS cell adhesion molecule)
- GJB7 (gap junction protein beta 7)
- SSR3 (signal sequence receptor subunit 3)
- MEF2A (myocyte enhancer factor 2A)
- PHGR1 (proline, histidine and glycine rich 1)
- FOXO3 (forkhead box O3)
- RBM3 (RNA binding motif protein 3)
- SENP2 (SUMO specific peptidase 2)
- ARHGEF6 (Rac/Cdc42 guanine nucleotide exchange factor 6)
- TENM1 (teneurin transmembrane protein 1)
- EDEM1 (ER degradation enhancing alpha-mannosidase like protein 1)
- ZNF322 (zinc finger protein 322)
- RFWD3 (ring finger and WD repeat domain 3)
- PTPRD (protein tyrosine phosphatase receptor type D)
- DIRAS2 (DIRAS family GTPase 2)
- PDRG1 (p53 and DNA damage regulated 1)
- NAA11 (N-alpha-acetyltransferase 11, NatA catalytic subunit)
- CBFA2T3 (CBFA2/RUNX1 partner transcriptional co-repressor 3)
- PRICKLE2 (prickle planar cell polarity protein 2)
- GEMIN5 (gem nuclear organelle associated protein 5)
- SPON1 (spondin 1)
- MTOR (mechanistic target of rapamycin kinase)
- ADAMTS19 (ADAM metallopeptidase with thrombospondin type 1 motif 19)
- YIPF5 (Yip1 domain family member 5)
- TOX4 (TOX high mobility group box family member 4)
- LHFPL2 (LHFPL tetraspan subfamily member 2)
- CREBL2 (cAMP responsive element binding protein like 2)
- TUB (TUB bipartite transcription factor)
- ZFP90 (ZFP90 zinc finger protein)
- STX16 (syntaxin 16)
- BPNT2 (3'(2'), 5'-bisphosphate nucleotidase 2)
- HIPK3 (homeodomain interacting protein kinase 3)
- SYNPO2L (synaptopodin 2 like)
- CISD3 (CDGSH iron sulfur domain 3)
- ANKRD13C (ankyrin repeat domain 13C)
- PCDH9 (protocadherin 9)
- MAP4K3 (mitogen-activated protein kinase kinase kinase kinase 3)
- TSHZ2 (teashirt zinc finger homeobox 2)
- CTNNB1 (catenin beta 1)
- CERS6 (ceramide synthase 6)
- USP34 (ubiquitin specific peptidase 34)
- PIK3R3 (phosphoinositide-3-kinase regulatory subunit 3)
- BTG1 (BTG anti-proliferation factor 1)
- SYNM (synemin)
- HNRNPU (heterogeneous nuclear ribonucleoprotein U)
- MFAP1 (microfibril associated protein 1)
- ZBTB11 (zinc finger and BTB domain containing 11)
- LRRFIP2 (LRR binding FLII interacting protein 2)
- ERRFI1 (ERBB receptor feedback inhibitor 1)
- FAM117B (family with sequence similarity 117 member B)
- MED19 (mediator complex subunit 19)
- TDP1 (tyrosyl-DNA phosphodiesterase 1)
- WNT2B (Wnt family member 2B)
- RORA (RAR related orphan receptor A)
- DICER1 (dicer 1, ribonuclease III)
- ZRANB2 (zinc finger RANBP2-type containing 2)
- KCTD16 (potassium channel tetramerization domain containing 16)
- EHD1 (EH domain containing 1)
- SLC6A6 (solute carrier family 6 member 6)
- IFT70A (intraflagellar transport 70A)
- SLC16A6 (solute carrier family 16 member 6)
- PBX2 (PBX homeobox 2)
- FAT2 (FAT atypical cadherin 2)
- SLC1A2 (solute carrier family 1 member 2)
- LIN28A (lin-28 RNA binding posttranscriptional regulator A)
- NUFIP2 (nuclear FMR1 interacting protein 2)
- GLCE (glucuronic acid epimerase)
- SOCS3 (suppressor of cytokine signaling 3)
- CSRNP3 (cysteine and serine rich nuclear protein 3)
- SNX19 (sorting nexin 19)
- SMCR8 (SMCR8-C9orf72 complex subunit)
- UBN2 (ubinuclein 2)
- RABEP1 (rabaptin, RAB GTPase binding effector protein 1)
- SETBP1 (SET binding protein 1)
- ZNF827 (zinc finger protein 827)
- SSH1 (slingshot protein phosphatase 1)
- KPNA4 (karyopherin subunit alpha 4)
- ANO5 (anoctamin 5)
- PELI3 (pellino E3 ubiquitin protein ligase family member 3)
- GLG1 (golgi glycoprotein 1)
- HNRNPUL1 (heterogeneous nuclear ribonucleoprotein U like 1)
- PTPN11 (protein tyrosine phosphatase non-receptor type 11)
- CACNA1B (calcium voltage-gated channel subunit alpha1 B)
- HIPK2 (homeodomain interacting protein kinase 2)
- KDM6B (lysine demethylase 6B)
- CBX7 (chromobox 7)
- GNAI2 (G protein subunit alpha i2)
- YPEL2 (yippee like 2)
- ABCG4 (ATP binding cassette subfamily G member 4)
- RALGPS1 (Ral GEF with PH domain and SH3 binding motif 1)
- DLGAP2 (DLG associated protein 2)
- ITGA10 (integrin subunit alpha 10)
- CNTD1 (cyclin N-terminal domain containing 1)
- ADCY5 (adenylate cyclase 5)
- PDZD4 (PDZ domain containing 4)
- ARPP19 (cAMP regulated phosphoprotein 19)
- CSNK1G1 (casein kinase 1 gamma 1)
- SLC25A53 (solute carrier family 25 member 53)
- CUX1 (cut like homeobox 1)
- NFIX (nuclear factor I X)
- ZNFX1 (zinc finger NFX1-type containing 1)
- PHIP (PHIP subunit of CUL4-Ring ligase complex)
- SELENOI (selenoprotein I)
- PTGR3 (prostaglandin reductase 3)
- MGA (MAX dimerization protein MGA)
- DHDDS (dehydrodolichyl diphosphate synthase subunit)
- TK2 (thymidine kinase 2)
- TANC2 (tetratricopeptide repeat, ankyrin repeat and coiled-coil containing 2)
- EAF1 (ELL associated factor 1)
- LIMD1 (LIM domain containing 1)
- CPPED1 (calcineurin like phosphoesterase domain containing 1)
- MBNL3 (muscleblind like splicing regulator 3)
- CACNA1C (calcium voltage-gated channel subunit alpha1 C)
- DYRK1A (dual specificity tyrosine phosphorylation regulated kinase 1A)
- PLEKHM3 (pleckstrin homology domain containing M3)
- CA5B (carbonic anhydrase 5B)
- GNA13 (G protein subunit alpha 13)
- THRB (thyroid hormone receptor beta)
- AGO1 (argonaute RISC component 1)
- COL19A1 (collagen type XIX alpha 1 chain)
- EXD2 (exonuclease 3'-5' domain containing 2)
- NOS1 (nitric oxide synthase 1)
- ANTXR2 (ANTXR cell adhesion molecule 2)
- PAX6 (paired box 6)
- CELF2 (CUGBP Elav-like family member 2)
- ILDR2 (immunoglobulin like domain containing receptor 2)

Link: http://www.targetscan.org/cgi-bin/targetscan/vert_70/targetscan.cgi?mirg=hsa-miR-581
